Gene set: Cleft lip/palate-ectodermal dysplasia syndrome ORPHA:3253
Species: Homo sapiens
Database: Enrichr library Orphanet Augmented 2021
Set type: genes associated with a disease
Resource: http://www.orphadata.org/

Genes (101):
CLSTN1, VAV2, MMP15, RAPGEFL1, SOX15, CASKIN2, PAK4, RUSC1, DAG1, PLEKHG5, MLLT1, ABHD17C, CADM4, CKMT1B, MEX3D, PPFIA3, ARF3, SACK1H, CDC42EP4, PCDH1, SPTBN2, SREBF2, GLIS2, TNPO2, GIT1,
SCAMP5, GPR153, CTNND1, AGAP3, TMEM63B, LLGL1, CAMSAP3, SYT7, LMTK3, SCAF1, FASN, LAMA5, LRRC8A, IGSF3, APP, GOLGA2P7, EFNA3, DDR1, PRRC2B, TPRN, DVL3, CSNK1E, NECTIN1, JUP, SEMA3F,
C1orf226, NACC1, DAB2IP, ITGB4, EPHB3, PTPRU, FBXL19, PLXNB1, NHSL3, GPR107, FGFR3, ATN1, DLG5, HS6ST1, CKMT1A, SCRIB, WIZ, MAL2, GPC1, CDC42BPB, PLCB3, PLXNA1, CMTM4, TMEM184B, CEP170B,
DHCR24, TBC1D16, PRRC2A, PLXNB2, NFE2L1, PIK3R2, SHROOM2, SDC1, PTPN23, TNFRSF21, ARHGEF17, RAB15, ZNF219, PTPRF, CDS1, GRHL3, NR2F6, ARHGAP39, MTSS2, SH3PXD2B, NLGN2, B4GALT2, CELSR2, PRR12, AGRN,
CNOT12
